Organism: Saccharomyces cerevisiae S288C
Source: Saccharomyces Genome Database phenotype annotations

Genes whose perturbation gives this phenotype (3):
- NET1 (Net1p): reduction of function, classical genetics, 10 minute delay in the segregation of ribosomal DNA (rDNA) during mitosis PMID:15273393
- SMC6 (DNA repair protein SMC6): conditional, classical genetics, delayed sister chromatid separation leading to delayed chromosome segregation in the centromeric reg PMID:16793545
- SPO12 (Spo12p): null, classical genetics, 10 minute delay in the segregation of ribosomal DNA (rDNA) during mitosis PMID:15273393

Phenotype: chromosome segregation: delayed
The physical separation of chromosomes and their distribution to two or more sets during mitosis or meiosis.
